# Interferon

Organism: Homo sapiens
Source: Human Protein Atlas

Genes (21):
IFNA1, IFNA10, IFNA13, IFNA14, IFNA16, IFNA17, IFNA2, IFNA21, IFNA4, IFNA5, IFNA6, IFNA7, IFNA8, IFNB1, IFNE, IFNG, IFNK, IFNL1, IFNL2, IFNL3, IFNW1
